DisGeNET
Organism: Homo sapiens
Source: Enrichr
Each entry lists genes associated with a disease.

Keratitis-Ichthyosis-Deafness Syndrome: GJA1, GJB2, KIF22, GJB6, AQP6
Keratoma: CAT, KEAP1, MPO, NFE2L2, TP53
Keratosis Blennorrhagica: CAT, KEAP1, MPO, NFE2L2, TP53
Keratosis pilaris: FLG, MBTPS2, LRP1-AS, MLH1, LRP1, MSH2
Klippel-Feil Syndrome: MEOX1, GDF3, DKK1, PAX1, GDF6
Klippel-Trenaunay-Weber Syndrome: KCNQ1OT1, PIK3CA, ROGDI, SMOC1, IGF2, AGGF1, H19
Krukenberg Tumor: PELP1, SPINT2, CDH1, BRCA1, ATN1, FHIT, ALK
LEBER CONGENITAL AMAUROSIS, TYPE II (disorder): PRDX6, SPHK1, PBK, SYMPK, RPE65
LEPTIN DEFICIENCY OR DYSFUNCTION: CNTF, WNT5A, LEP, FGF21, PPARG, VEGFA
LEPTIN RECEPTOR DEFICIENCY: HDAC5, IL6, LEP, LEPR, MAP4K4
LEUKEMIA, ACUTE MYELOID, SUSCEPTIBILITY TO: CEBPA, SETBP1, GATA2, SETD2, JAK2
LIPOPROTEIN GLOMERULOPATHY: IGAN1, APOE, HLP, FCER1G, LDLR
LONG QT SYNDROME 3: LIN28A, KCNQ1, SCN5A, POU5F1, KCNH2
LOW DENSITY LIPOPROTEIN CHOLESTEROL LEVEL QUANTITATIVE TRAIT LOCUS 2: GHR, ITIH4, ABCA1, PPP1R17, EPHX2, APOA2, APOE, LDLR
Labial hypoplasia: AR, PORCN, POR, SEMA3E, CHD7, CCNQ
Lacrimal Puncta, Absence of: IGSF3, FGF10, UBR1, FGFR3, FGFR2, TP63
Lacrimation abnormality: SCN9A, LIFR, UBR1, PAX3, TP63
Lactose Intolerance: GLB1, CASR, DDX43, MCM6, LCT
Lactose Intolerance, Adult Type: GLB1, PTH, SLC26A3, DDX43, MCM6, LCT, CFTR
Langer-Giedion Syndrome: RANBP2, TG, BMP1, DCT, VIM, TRPS1, TRP-AGG2-6, EXT1
Large beaked nose: ERCC2, ASPH, XRCC4, CEP152, LIG4
Large foramen magnum: GPSM2, CREBBP, RAB23, EP300, FLNA, RUNX2
Large forehead: RNF125, MEIS2, SRC, FMR1, FLNA, SUMF1
Large iliac wings: RNU4ATAC, SMAD4, ACP5, B3GALT6, AMER1
Laryngismus: TSPYL1, LAMA3, LAMB3, UBE3B, LAMC2, SCN4A
Late-onset muscular dystrophy: COL17A1, LAMA3, LAMA2, LAMB3, COL7A1, PABPN1, LAMC2, PLEC
Lead Poisoning: VDR, ALAD, XRCC3, HFE, MMP9, MT4
Left Atrial Isomerism: LEFTY2, GDF1, ACVR2B, CRIPTO, CFC1, MMP21
Left Ventricle Remodeling: SMAD3, TGFB1, SMAD2, NOS1, ADRA1A
Left sided colitis: ABCC4, VDR, ABCC3, IL10, NR1I2, SLC51A, HLA-DRB1, RBM45
Leg Length Inequality: COL2A1, PORCN, ENPP1, AKT1, DMP1, PTEN, AGGF1
Leg muscle stiffness: KIF1A, SYNJ1, DNAJC6, ANO10, VAMP1
Legionnaires' Disease: CRP, MIP, IFNG, TLR5, TLR4, TNFRSF1A, TNFRSF1B
Leigh syndrome , French Canadian type: COX8A, COX5A, SURF1, SLIRP, MT-CO3, CPOX, PTGS1, LRPPRC
Leiomyosarcoma, Epithelioid: CSF3, YWHAE, DMD, HMGA1, USP18, PTGS2
Leiomyosarcoma, Myxoid: CSF3, DMD, HMGA1, USP18, PTGS2
Length dependent motor neuropathy: GAN, CTDP1, KLC2, AAAS, COASY
Lentigo maligna melanoma: NRAS, MC1R, CCND1, BRAF, TP53
Lesion of stomach: CXCL8, CDKN2A, TNF, RUNX3, TLR4
Leukemia, Natural Killer Cell Large Granular Lymphocytic: STAT5B, TSC22D1, SPHK1, AKT1, PTK2B
